GO term: chemosensory behavior
Species: Macaca mulatta
Database: Gene Ontology annotations
Description: Behavior that is dependent upon the sensation of chemicals.
Identifier: GO:0007635
Synonyms: behavioral response to chemical stimulus; behavioural response to chemical stimulus; chemosensory behaviour
Parent terms: is a behavior; part of response to chemical
Child terms with annotated genes: olfactory behavior (3); behavioral response to chemical pain (1)
Aspect: biological process
Evidence codes: IBA biological aspect of ancestor; IEA electronic annotation

Genes annotated directly (2):
- SCN11A (sodium voltage-gated channel alpha subunit 11): involved in, IEA
- TAAR4 (trace amine associated receptor 4): involved in, IBA; IEA

Further genes annotated to more specific terms (3):
ADCY3, CFAP69, SHANK1
